Organism: Homo sapiens
Source: miEAA, NPInter mature

microRNAs (15):
hsa-miR-124-3p, hsa-miR-200b-3p, hsa-miR-200c-3p, hsa-miR-300, hsa-miR-3065-3p, hsa-miR-3145-3p, hsa-miR-381-3p, hsa-miR-429, hsa-miR-495-3p, hsa-miR-505-3p, hsa-miR-506-3p, hsa-miR-548d-3p, hsa-miR-570-3p, hsa-miR-7-1-3p, hsa-miR-7-2-3p

microRNA set: OSBP
